# ST6GAL2-IT1

Organism: Homo sapiens
Source: Enrichr library lncHUB lncRNA Co-Expression
Set type: genes whose expression correlates most with the named gene across public RNA-seq samples
Resource: https://amp.pharm.mssm.edu/lnchub/

Genes (100):
- ENTREP1 (endosomal transmembrane epsin interactor 1)
- RAPGEF3 (Rap guanine nucleotide exchange factor 3)
- TMEM215 (transmembrane protein 215)
- FSCN2 (fascin actin-bundling protein 2, retinal)
- LIPG (lipase G, endothelial type)
- LMO3 (LIM domain only 3)
- FOXE1 (forkhead box E1)
- PBXIP1 (PBX homeobox interacting protein 1)
- PBX3 (PBX homeobox 3)
- CACNA1I (calcium voltage-gated channel subunit alpha1 I)
- C16orf89 (chromosome 16 open reading frame 89)
- ENTPD1 (ectonucleoside triphosphate diphosphohydrolase 1)
- B3GNT9 (UDP-GlcNAc:betaGal beta-1,3-N-acetylglucosaminyltransferase 9)
- DIO2 (iodothyronine deiodinase 2)
- LRRC2 (leucine rich repeat containing 2)
- KCNAB1 (potassium voltage-gated channel subfamily A regulatory beta subunit 1)
- TCERG1L (transcription elongation regulator 1 like)
- SNX1 (sorting nexin 1)
- LCN12 (lipocalin 12)
- CC2D2B (coiled-coil and C2 domain containing 2B)
- SPRING1 (SREBF pathway regulator in golgi 1)
- IYD (iodotyrosine deiodinase)
- SLC4A5 (solute carrier family 4 member 5)
- RGL3 (ral guanine nucleotide dissociation stimulator like 3)
- TCTN3 (tectonic family member 3)
- PDE8B (phosphodiesterase 8B)
- VEGFC (vascular endothelial growth factor C)
- MGAT4C (MGAT4 family member C)
- AFAP1L2 (actin filament associated protein 1 like 2)
- KCNJ16 (potassium inwardly rectifying channel subfamily J member 16)
- CYRIA (CYFIP related Rac1 interactor A)
- DUOXA1 (dual oxidase maturation factor 1)
- OTOS (otospiralin)
- GOLGA8A (golgin A8 family member A)
- TG (thyroglobulin)
- NALF2 (NALCN channel auxiliary factor 2)
- PCSK2 (proprotein convertase subtilisin/kexin type 2)
- ARMCX2 (armadillo repeat containing X-linked 2)
- RSPH6A (radial spoke head 6 homolog A)
- BBIP1 (BBSome interacting protein 1)
- RTL5 (retrotransposon Gag like 5)
- TMEM233 (transmembrane protein 233)
- SERGEF (secretion regulating guanine nucleotide exchange factor)
- ST3GAL5 (ST3 beta-galactoside alpha-2,3-sialyltransferase 5)
- SLC26A4 (solute carrier family 26 member 4)
- FRMD3 (FERM domain containing 3)
- TMEM243 (transmembrane protein 243)
- PLPP3 (phospholipid phosphatase 3)
- MXRA7 (matrix remodeling associated 7)
- APLP2 (amyloid beta precursor like protein 2)
- SLC39A10 (solute carrier family 39 member 10)
- CTSB (cathepsin B)
- TPO (thyroid peroxidase)
- TENM1 (teneurin transmembrane protein 1)
- GOLGA8B (golgin A8 family member B)
- TPMT (thiopurine S-methyltransferase)
- RCBTB1 (RCC1 and BTB domain containing protein 1)
- DRC11 (dynein regulatory complex subunit 11)
- SNX25 (sorting nexin 25)
- HIRA (histone cell cycle regulator)
- UST (uronyl 2-sulfotransferase)
- TSHR (thyroid stimulating hormone receptor)
- WDR41 (WD repeat domain 41)
- RNF146 (ring finger protein 146)
- MUC15 (mucin 15, cell surface associated)
- VSTM4 (V-set and transmembrane domain containing 4)
- CPQ (carboxypeptidase Q)
- TXNL1 (thioredoxin like 1)
- STX12 (syntaxin 12)
- EPOR (erythropoietin receptor)
- LPCAT2 (lysophosphatidylcholine acyltransferase 2)
- DOCK3 (dedicator of cytokinesis 3)
- SNX5 (sorting nexin 5)
- DUOX1 (dual oxidase 1)
- PAX8 (paired box 8)
- FBF1 (Fas binding factor 1)
- C16orf46 (chromosome 16 open reading frame 46)
- ST6GAL2 (ST6 beta-galactoside alpha-2,6-sialyltransferase 2)
- ATP13A4 (ATPase 13A4)
- HHEX (hematopoietically expressed homeobox)
- CRYGN (crystallin gamma N)
- C22orf39 (chromosome 22 open reading frame 39)
- ST3GAL1 (ST3 beta-galactoside alpha-2,3-sialyltransferase 1)
- NKX2-1 (NK2 homeobox 1)
- MTCH1 (mitochondrial carrier 1)
- NPC2 (NPC intracellular cholesterol transporter 2)
- WDR86 (WD repeat domain 86)
- DUOX2 (dual oxidase 2)
- SFTA3 (surfactant associated 3)
- INPP5J (inositol polyphosphate-5-phosphatase J)
- SLC25A29 (solute carrier family 25 member 29)
- ZBTB4 (zinc finger and BTB domain containing 4)
- FAM167A (family with sequence similarity 167 member A)
- CLIC3 (CLIC family member 3)
- DAPK2 (death associated protein kinase 2)
- GAL3ST3 (galactose-3-O-sulfotransferase 3)
- NPNT (nephronectin)
- DMRT3 (doublesex and mab-3 related transcription factor 3)
- TRMT9B (tRNA methyltransferase 9B (putative))
- AK1 (adenylate kinase 1)
